GO term: negative regulation of protein oligomerization
Species: Sus scrofa
Database: Gene Ontology annotations
Description: Any process that stops, prevents, or reduces the frequency, rate or extent of protein oligomerization.
Identifier: GO:0032460
Synonyms: down regulation of protein oligomerization; down-regulation of protein oligomerization; downregulation of protein oligomerization
Parent terms: is a negative regulation of protein-containing complex assembly; is a regulation of protein oligomerization
Regulates: negatively regulates protein complex oligomerization
Child terms with annotated genes: negative regulation of protein homooligomerization (1)
Aspect: biological process
Evidence codes: IEA electronic annotation

Genes annotated directly (1):
- EP300 (E1A binding protein p300): involved in, IEA

Further genes annotated to more specific terms (1):
JMJD6
